# Lafora disease 2

Organism: Rattus norvegicus
Source: Alliance of Genome Resources disease annotations
Evidence codes: IEA electronic annotation

A Lafora disease that has material basis in homozygous or compound heterozygous mutation in the NHLRC1 gene, which encodes malin, on chromosome 6p22.

Associated genes (1):
- Nhlrc1 (NHL repeat containing E3 ubiquitin protein ligase 1): implicated via orthology, IEA based on NHLRC1 (Hsa)

Identifier: DOID:0061211
Synonyms: EPM2B; MELF2; myoclonic epilepsy of Lafora 2; progressive myoclonic epilepsy 2B
Parent terms: is a Lafora disease
